Organism: Arabidopsis thaliana
Source: Gene Ontology annotations
Aspect: molecular function
Evidence codes: IBA biological aspect of ancestor; IDA direct assay; IGI genetic interaction; IMP mutant phenotype; TAS traceable author statement

Genes annotated directly (3):
- ABCG11 (white-brown complex-like protein): enables, TAS PMID:17951461; IMP PMID:20035035; IBA
- ABCA9 (ABC2 homolog 11): enables, IDA PMID:23269834
- AT3G57280 (Transmembrane proteins 14C): enables, IGI with SGD:S000000245 PMID:25646734; IBA

Genes annotated directly: enables, IBA (6):
- AT2G26240 (Transmembrane proteins 14C)
- AT1G50740 (Transmembrane proteins 14C)
- AT3G20510 (Transmembrane proteins 14C)
- AT3G43520 (Transmembrane proteins 14C)
- AT1G33265 (Transmembrane proteins 14C)
- AT2G38550 (Transmembrane proteins 14C)

Further genes annotated to more specific terms (1):
- ABCD1 (peroxisomal ABC transporter 1)

GO term: fatty acid transmembrane transporter activity
Enables the transfer of fatty acids from one side of a membrane to the other. Fatty acids are aliphatic monocarboxylic acids liberated from naturally occurring fats and oils by hydrolysis.
Identifier: GO:0015245
Synonyms: fatty acyl transporter activity
Parent terms: is a monocarboxylic acid transmembrane transporter activity; is a lipid transmembrane transporter activity
Child terms with annotated genes: long-chain fatty acid transmembrane transporter activity (1)
